Organism: Danio rerio
Source: Alliance of Genome Resources curated wild-type expression (part 2 of 4)
Aspect: zebrafish anatomy

Genes expressed here, continued:
- npy4r: (Adult, RT-PCR) PMID:23508731
- mir27c: (Adult, RNA-seq) PMID:35020925
- dbx1b: (Larval:Protruding-mouth, RT-PCR) PMID:24441423
- mdka: (Adult, RT-PCR) PMID:16869712
- tspan3a: (Adult, RT-PCR) PMID:24734316
- rxraa: (Adult, RT-PCR) PMID:23283723; (Adult, RT-PCR) PMID:32064346; 2 more
- abcc1: (Adult, RT-PCR) PMID:20842442
- cxcl12a: (Adult, RT-PCR) PMID:16869712
- nkx3.3: (Adult, RT-PCR) PMID:31597731; (Juvenile:Days 30-44, RT-PCR) PMID:31597731
- dcn: (Hatching:Long-pec, RNA in situ) PMID:19211552
- kif11: (Adult, RT-PCR) PMID:36513626
- fstb: (Adult, RT-PCR) PMID:18074148
- jak2a: (Adult, RNA-seq) PMID:32372324; (Adult, RT-PCR) PMID:32372324
- cd151: (Pharyngula:High-pec, RNA in situ); (Hatching:Long-pec, RNA in situ)
- aldoab: (Hatching:Long-pec, RNA in situ); (Pharyngula:High-pec, RNA in situ)
- mir107b: (Adult, RNA-seq) PMID:35020925
- ampd3b: (Hatching:Long-pec, RNA in situ); (Pharyngula:High-pec, RNA in situ)
- vps51 (VPS51 subunit of GARP complex): (Adult, RT-PCR) PMID:16581006
- cbx8a (chromobox 8a): (Adult, RT-PCR) PMID:32230868
- fabp6: (Adult, RT-PCR) PMID:18492067
- emd: (Larval:Day 4, expression assay) PMID:25583992; (Adult, expression assay) PMID:25583992
- mir1388: (Adult, RNA-seq) PMID:35020925
- lft1: (Hatching:Long-pec, RNA in situ) PMID:21747958
- polg: (Adult, RT-PCR) PMID:33469036
- gja5a (gap junction protein, alpha 5a): (Larval:Protruding-mouth, RNA in situ) PMID:14704230; (Adult, RT-PCR) PMID:20466054; 2 more
- neb: (Adult, RT-PCR) PMID:17828398
- arl15b: (Adult, RT-PCR) PMID:29093028
- aggf1: (Adult, RT-PCR) PMID:23197652
- slc26a4: (Larval:Days 7-13, RNA in situ) PMID:19801433
- hace1 (HECT domain and ankyrin repeat containing E3 ubiquitin protein ligase 1): (Larval:Day 5, RNA in situ) PMID:23864022
- ocrl: (Adult, western) PMID:22210625; (Adult, RT-PCR) PMID:22210625
- cldn26: (Adult, RT-PCR) PMID:23726886
- st3gal7: (Adult, RT-PCR)
- and2: (Hatching:Long-pec, RNA in situ) PMID:20574421
- spata2: (Adult, RT-PCR) PMID:17486545
- bmp10l: (Adult, RT-PCR) PMID:31828546
- dre-mir-19a: (Hatching:Long-pec, RNA in situ) PMID:27805004; (Larval:Protruding-mouth, RNA in situ) PMID:27805004
- gamt: (Adult, RT-PCR) PMID:20409172
- npy7r: (Adult, RT-PCR) PMID:23508731
- dlst: (Larval:Protruding-mouth, RNA in situ) PMID:25697682
- eng (endoglin): (Adult, RT-PCR) PMID:31064821
- tlr8b: (Adult, RT-PCR) PMID:14687933
- pnpo: (Adult, RT-PCR) PMID:33836087; (Adult, RT-PCR) PMID:31616300
- npy: (Adult, RT-PCR) PMID:23508731
- igf2b: (Larval:Protruding-mouth, RNA in situ) PMID:24929032; (Larval:Protruding-mouth, RNA in situ) PMID:19757379; 1 more
- tlr9: (Adult, RT-PCR) PMID:14687933; (Adult, RT-PCR) PMID:24282308
- tnfa: (Adult, RT-PCR) PMID:24269726; (Adult, RT-PCR) PMID:32372324
- rgrb: (Adult, expression assay) PMID:26450929
- gig2h: (Adult, RT-PCR) PMID:23593256
- casr: (Adult, RT-PCR) PMID:24169558; (Adult, RT-PCR) PMID:24381181
- mtpap: (Adult, RT-PCR) PMID:33836087
- nanog: (Adult, western) PMID:27125179; (Adult, RT-PCR) PMID:27125179
- trdn: (Pharyngula:High-pec, RNA in situ); (Hatching:Long-pec, RNA in situ) PMID:34575879; 1 more
- adgra1b: (Adult, RT-PCR) PMID:25715737
- mapk3: (Adult, RT-PCR) PMID:17999625
- csrnp1b: (Adult, RT-PCR) PMID:23283723; (Hatching:Long-pec, RNA in situ) PMID:23283723; 1 more
- trpa1b: (Adult, RT-PCR) PMID:39587668
- thraa: (Adult, western) PMID:26802880; (Adult, RT-PCR) PMID:32762296; 3 more
- c3a.6: (Adult, RT-PCR) PMID:24926798
- hspb9l: (Pharyngula:High-pec, RNA in situ) PMID:18161059; (Pharyngula:Prim-15, RNA in situ) PMID:18161059; 2 more
- eya4: (Larval:Day 4, expression assay) PMID:25583992; (Larval:Protruding-mouth, RNA in situ) PMID:15735644; 2 more
- aqp1a.1: (Larval:Day 4, immunohistochemistry) PMID:26677259
- sap30l: (Larval:Protruding-mouth, RNA in situ) PMID:22821512; (Hatching:Long-pec, RNA in situ) PMID:22821512
- mir130b: (Adult, RNA-seq) PMID:35020925
- cebpd: (Adult, RT-PCR) PMID:40603434
- junba: (Larval:Protruding-mouth, RNA in situ) PMID:17715064; (Larval:Protruding-mouth, RNA in situ) PMID:20605922; 1 more
- mir27a (microRNA 27a): (Adult, RNA-seq) PMID:35020925
- camk2a: (Hatching:Long-pec, RNA in situ) PMID:17103413; (Larval:Protruding-mouth, RNA in situ) PMID:17103413
- prdm16: (Hatching:Long-pec, RNA in situ) PMID:23768516; (Larval:Protruding-mouth, RNA in situ) PMID:23768516
- opn1sw2: (Adult, expression assay) PMID:26450929
- smpx (small muscle protein X-linked): (Hatching:Long-pec, RNA in situ) PMID:32197943; (Larval:Protruding-mouth, RNA in situ) PMID:32197943
- dre-mir-26b: (Adult, RNA-seq) PMID:35020925
- pafah1b1b: (Adult, RT-PCR) PMID:19657569
- tmem165: (Hatching:Long-pec, RNA in situ) PMID:25609749
- ace2: (Adult, RT-PCR) PMID:40813900; (Adult, RT-PCR) PMID:34880395
- rtn4b: (Adult, RT-PCR) PMID:15858203
- cldn23l: (Adult, RT-PCR) PMID:23726886
- rca2.2: (Adult, RT-PCR) PMID:22252228
- mir193b: (Adult, RNA-seq) PMID:35020925
- shmt1: (Adult, RT-PCR) PMID:17664250
- mir222c: (Adult, RNA-seq) PMID:35020925
- adrb2a: (Larval:Protruding-mouth, RNA in situ) PMID:21490253; (Adult, RT-PCR) PMID:19540320; 2 more
- ahsa1a: (Adult, RT-PCR) PMID:35830921
- tm9sf1: (Adult, RT-PCR) PMID:20820770
- sla2a: (Adult, RNA-seq) PMID:34523214
- nav3: (Hatching:Long-pec, RNA in situ) PMID:35039994; (Larval:Protruding-mouth, RNA in situ) PMID:21471154
- pkz: (Adult, RT-PCR) PMID:18312693; (Adult, RT-PCR) PMID:15659550
- glula: (Adult, RT-PCR) PMID:39590187
- ucn1: (Adult, RT-PCR) PMID:28539353
- tmem38a (transmembrane protein 38A): (Adult, RT-PCR) PMID:36755921
- pla2g6: (Larval:Protruding-mouth, RNA in situ) PMID:42196263; (Adult, RT-PCR) PMID:29494608; 1 more
- thrab: (Adult, RT-PCR) PMID:17583703; (Adult, RT-PCR) PMID:32762296
- st6gal2a: (Adult, RT-PCR) PMID:30405127
- mcoln1a (mucolipin TRP cation channel 1a): (Adult, RT-PCR) PMID:23585356
- got2b: (Hatching:Long-pec, RNA in situ); (Pharyngula:High-pec, RNA in situ)
- brca2 (BRCA2 DNA repair associated): (Hatching:Long-pec, RNA in situ) PMID:19101574
- esr1: (Adult, RT-PCR) PMID:24090614
- thrb: (Adult, RT-PCR) PMID:27580812; (Adult, RT-PCR) PMID:32762296
- slc48a1b: (Adult, RT-PCR) PMID:30248094
- snai1b: (Adult, RT-PCR) PMID:20858732; (Hatching:Long-pec, RNA in situ) PMID:29522173; 1 more
- pfas (phosphoribosylformylglycinamidine synthase): (Adult, RT-PCR) PMID:25714999
- vcam1b (vascular cell adhesion molecule 1b): (Hatching:Long-pec, RNA in situ); (Larval:Protruding-mouth, RNA-seq) PMID:38113759; 1 more
- cry3a: (Adult, RT-PCR) PMID:27614751; (Larval:Day 5, RT-PCR) PMID:25544291
- grk5: (Hatching:Long-pec, RNA in situ) PMID:25104355
- foxo1b: (Hatching:Long-pec, RNA in situ) PMID:28826496
- akr1a1b: (Adult, RT-PCR) PMID:33251496
- crabp2a: (Adult, RT-PCR) PMID:15661643; (Adult, RT-PCR) PMID:23458901
- acvrl1: (Adult, RT-PCR) PMID:31828546
- plaat1: (Juvenile:Days 45-89, RT-PCR) PMID:38977258
- nrg1: (Hatching:Long-pec, RT-PCR) PMID:19924233; (Hatching:Long-pec, RNA in situ) PMID:27846271
- gata5 (GATA binding protein 5): (Larval:Day 4, RNA in situ) PMID:10375499; (Pharyngula:High-pec, RNA in situ); 5 more
- mir222b: (Adult, RNA-seq) PMID:35020925
- dre-mir-731: (Adult, RNA-seq) PMID:35020925
- adgrf3b: (Adult, RT-PCR) PMID:25715737
- atp5f1a: (Adult, RT-PCR) PMID:31518507
- cdh2 (cadherin 2, type 1, N-cadherin (neuronal)): (Hatching:Long-pec, RNA in situ) PMID:16719917
- foxo1a: (Hatching:Long-pec, RNA in situ) PMID:28826496
- csf3r: (Adult, RT-PCR) PMID:24128862
- ndrg2 (NDRG family member 2): (Hatching:Long-pec, RNA in situ) PMID:34665878
- atf5a: (Adult, RT-PCR) PMID:35226401
- npas3: (Hatching:Long-pec, RNA in situ) PMID:23408798
- hspb1: (Hatching:Long-pec, RNA in situ) PMID:18037593; (Hatching:Long-pec, RNA in situ) PMID:16326146; 14 more
- blvrb: (Larval:Day 5, RNA in situ) PMID:27760386; (Larval:Day 4, RNA in situ) PMID:27760386
- ticam1: (Adult, RT-PCR) PMID:18390719
- mrpl24: (Larval:Day 6, RNA in situ) PMID:32344152
- septin15: (Adult, RT-PCR) PMID:28341635; (Hatching:Long-pec, RT-PCR) PMID:28341635; 2 more
- sgpp1b: (Adult, RT-PCR) PMID:23229546
- snai1a (snail family zinc finger 1a): (Larval:Protruding-mouth, RT-PCR) PMID:32070236; (Adult, RT-PCR) PMID:20858732
- mir457a: (Adult, RNA-seq) PMID:35020925
- tmem88a: (Hatching:Long-pec, RNA in situ); (Pharyngula:High-pec, RNA in situ)
- id2a: (Hatching:Long-pec, RT-PCR) PMID:28211472
- api5: (Adult, RT-PCR) PMID:17828398
- tbx18: (Larval:Day 4, RNA in situ) PMID:20413782; (Adult, RNA in situ) PMID:17081981; 5 more
- prrc1: (Adult, western) PMID:20018846
- rtn4a (reticulon 4a): (Adult, RT-PCR) PMID:15858203
- adgrl3.1: (Adult, RT-PCR) PMID:25715737
- rrh: (Adult, expression assay) PMID:26450929
- wfs1a: (Larval:Protruding-mouth, RNA in situ) PMID:35325133
- adcy5: (Larval:Day 5, RNA in situ) PMID:19571131; (Larval:Day 4, RNA in situ) PMID:19571131; 2 more
- casp8: (Hatching:Long-pec, immunohistochemistry) PMID:21982178; (Adult, RT-PCR) PMID:32372324
- abcc5: (Adult, RT-PCR) PMID:20869459
- pappab: (Adult, RT-PCR) PMID:23430244
- ggh: (Juvenile:Days 30-44, RT-PCR) PMID:38324257
- desma: (Hatching:Long-pec, RNA in situ) PMID:19800866; (Adult, expression assay) PMID:25583992
- fam78ba: (Larval:Protruding-mouth, RT-PCR) PMID:23283723; (Adult, RT-PCR) PMID:23283723
- adpgk2: (Adult, RT-PCR) PMID:19087890
- cox5aa: (Adult, RT-PCR) PMID:20233836
- mrps18b: (Hatching:Long-pec, RNA in situ) PMID:23283723; (Larval:Protruding-mouth, RT-PCR) PMID:23283723; 1 more
- neu3.5 (sialidase 3 (membrane sialidase), tandem duplicate 5): (Adult, RT-PCR) PMID:30405127
- tpm1: (Larval:Day 4, expression assay) PMID:25583992; (Adult, expression assay) PMID:25583992; 1 more
- vcla: (Adult, expression assay) PMID:25583992; (Larval:Day 4, expression assay) PMID:25583992
- acsl4b: (Adult, RT-PCR) PMID:24330521
- kcna1a: (Adult, RT-PCR) PMID:23636770
- ccnh: (Adult, RT-PCR) PMID:17287831; (Larval:Day 5, RNA in situ) PMID:17287831
- nipsnap1: (Adult, western) PMID:30982665
- dre-mir-205: (Adult, RNA-seq) PMID:35020925
- ncoa4: (Juvenile:Days 45-89, RT-PCR) PMID:39414074
- actc1a: (Hatching:Pec-fin, RT-PCR) PMID:29420541; (Larval:Days 7-13, RT-PCR) PMID:29420541; 18 more
- tal1: (Larval:Day 5, RNA in situ) PMID:17157041; (Larval:Days 7-13, RNA in situ) PMID:17157041
- cnrip1a: (Adult, RT-PCR) PMID:36553541
- naxd: (Adult, RT-PCR) PMID:41621837
- ddx41: (Adult, RT-PCR) PMID:29942316
- gdf7: (Adult, RT-PCR) PMID:10022976
- rbp7a: (Adult, RT-PCR) PMID:20398800
- adrb2b: (Larval:Protruding-mouth, RNA in situ) PMID:21490253; (Adult, RT-PCR) PMID:21490253; 1 more
- bida: (Adult, RT-PCR) PMID:16888646
- cbx8b (chromobox 8b): (Adult, RT-PCR) PMID:32230868
- oxr1a: (Adult, RT-PCR) PMID:32987694; (Adult, RT-PCR) PMID:34111665
- tcf3a: (Hatching:Long-pec, RNA in situ) PMID:30044923
- scin: (Adult, RT-PCR) PMID:17548429
- rtn3: (Adult, RT-PCR) PMID:15858203
- prmt9: (Hatching:Long-pec, RNA in situ) PMID:41260215
- ghrhra: (Adult, RT-PCR) PMID:18757498
- dio3b: (Adult, RT-PCR) PMID:27580812
- mir153c: (Adult, RNA-seq) PMID:35020925
- acadl: (Adult, RT-PCR) PMID:41768586
- irf4a: (Adult, RT-PCR) PMID:25735871; (Adult, RT-PCR) PMID:27856326
- casq2: (Pharyngula:High-pec, RNA in situ); (Adult, western) PMID:32372920; 3 more
- nqo1: (Adult, RT-PCR) PMID:32889095
- gan: (Larval:Days 7-13, RNA in situ) PMID:31503551; (Hatching:Long-pec, RNA in situ) PMID:31503551
- bokb: (Adult, RT-PCR) PMID:16888646
- ada: (Adult, RT-PCR) PMID:17950365
- calm3a: (Adult, RT-PCR) PMID:33032360
- cyp1d1: (Adult, RT-PCR) PMID:19103147
- tead3a: (Pharyngula:High-pec, RNA in situ); (Hatching:Long-pec, RNA in situ)
- dio2: (Adult, RT-PCR) PMID:27580812
- kat2a: (Hatching:Long-pec, RNA in situ) PMID:29174768
- atp1a2a: (Hatching:Pec-fin, RNA in situ) PMID:23097043
- mir217-1: (Adult, RNA-seq) PMID:35020925
- ptprz1b: (Larval:Protruding-mouth, RNA in situ) PMID:34767486; (Hatching:Long-pec, RNA in situ) PMID:34767486
- cd248b: (Adult, RT-PCR) PMID:40097701
- chd2: (Adult, RNA-seq) PMID:34083748
- myl2a: (Adult, RT-PCR) PMID:29738878
- mep1a.2: (Adult, RT-PCR) PMID:17516848
- csf3a: (Adult, RT-PCR) PMID:24128862
- tecpr2: (Larval:Day 4, RNA in situ) PMID:41298403
- grk3: (Hatching:Long-pec, RNA in situ) PMID:25104355
- neurod1: (Larval:Day 4, RT-PCR) PMID:34923164
- tnfsf12: (Adult, RT-PCR) PMID:22161014
- brinp2: (Adult, RT-PCR) PMID:25981450
- rrm2: (Adult, RT-PCR) PMID:21887375
- ins: (Adult, RT-PCR) PMID:28132765
- cav1 (caveolin 1): (Larval:Protruding-mouth, RNA in situ) PMID:17550965
- rbpms2b: (Hatching:Long-pec, RNA in situ) PMID:29975683; (Hatching:Long-pec, RNA in situ); 1 more
- slc4a11: (Adult, RT-PCR) PMID:21123736
- terf2: (Adult, RT-PCR) PMID:28437249
- rpl13a: (Adult, RT-PCR) PMID:20349143; (Adult, RT-PCR) PMID:17492136
- wwtr1 (WW domain containing transcription regulator 1): (Larval:Day 4, RNA in situ) PMID:34923164; (Larval:Protruding-mouth, RNA in situ) PMID:34923164
- kita: (Adult, RT-PCR) PMID:24820757; (Adult, immunohistochemistry) PMID:24820757; 1 more
- opn1mw4: (Adult, expression assay) PMID:26450929
- cbfb: (Larval:Protruding-mouth, RNA in situ) PMID:20605922; (Adult, RT-PCR) PMID:25575784
- mdh1ab: (Larval:Day 5, RNA in situ); (Pharyngula:High-pec, RNA in situ); 1 more
- nlgn2b: (Adult, RT-PCR) PMID:20034102
- mir7132: (Adult, RNA-seq) PMID:35020925
- mir7133: (Adult, RNA-seq) PMID:35020925
- kcnq3: (Adult, RT-PCR) PMID:24555524
- mtch2: (Adult, RT-PCR) PMID:27468124
- vgll4b: (Hatching:Long-pec, RNA in situ) PMID:29454044
- trim69: (Adult, RT-PCR) PMID:27031046
- ctnnb1: (Adult, immunohistochemistry) PMID:18682726; (Hatching:Long-pec, RNA in situ) PMID:25034767
- asip1: (Adult, RT-PCR) PMID:25469713
- zgc:113625: (Pharyngula:High-pec, RNA in situ); (Hatching:Long-pec, RNA in situ)
- sdha: (Adult, expression assay) PMID:25583992; (Larval:Day 4, expression assay) PMID:25583992; 1 more
- plek: (Adult, RT-PCR) PMID:36553541
- slc4a1a: (Adult, RT-PCR) PMID:21123736
- hadhab: (Adult, RT-PCR) PMID:40603434
- ndufb9: (Adult, RT-PCR) PMID:41768586
- tpma: (Larval:Protruding-mouth, RT-PCR) PMID:17367767
- ankrd1b: (Adult, RT-PCR) PMID:30252882
- mir192 (microRNA 192): (Adult, RNA-seq) PMID:35020925
- parapinopsinb: (Adult, expression assay) PMID:26450929
- insra: (Adult, RT-PCR) PMID:20138234
- sinhcaf: (Adult, RT-PCR) PMID:35532311
- klhl24a: (Larval:Protruding-mouth, RNA in situ) PMID:30715372
- ciao3: (Adult, RT-PCR) PMID:31677554
- ca10b: (Adult, RT-PCR) PMID:26218428
- shmt2: (Adult, RT-PCR) PMID:17664250
- mir210: (Adult, RNA-seq) PMID:35020925
- plekha7a: (Hatching:Long-pec, RNA in situ) PMID:21628396
- mettl13: (Adult, RT-PCR) PMID:36553541
- tac1: (Hatching:Long-pec, RNA in situ) PMID:23528978; (Pharyngula:High-pec, RNA in situ) PMID:23528978
- kcnq2a: (Adult, RT-PCR) PMID:24555524
- mir457b: (Adult, RNA-seq) PMID:35020925
- clcn2b: (Adult, RT-PCR) PMID:25236920; (Adult, RT-PCR) PMID:26327813
- vegfaa: (Hatching:Long-pec, RNA in situ) PMID:17698971; (Larval:Protruding-mouth, RT-PCR) PMID:20605922; 1 more
- clu: (Adult, RT-PCR) PMID:21385939
- rxfp1: (Adult, RT-PCR) PMID:21158758
- tgfbr1a: (Adult, RT-PCR) PMID:29196619
- hist2h2l: (Adult, RT-PCR) PMID:26227973
- nod2: (Adult, RT-PCR) PMID:27856326
- slc2a6: (Adult, RT-PCR) PMID:19458281
- slc22a7b.2: (Adult, RT-PCR) PMID:27519738
- tacr1a: (Hatching:Long-pec, RNA in situ) PMID:23256992
- pdlim3b: (Hatching:Long-pec, RNA in situ) PMID:17045553; (Adult, expression assay) PMID:25583992
- c1qb: (Adult, RT-PCR) PMID:20615881
- rsad2 (radical S-adenosyl methionine domain containing 2): (Adult, RT-PCR) PMID:36309322
- mir144: (Adult, RNA-seq) PMID:35020925
- traf6 (TNF receptor-associated factor 6): (Adult, RT-PCR) PMID:15829296
- pkp2: (Hatching:Long-pec, RNA in situ) PMID:18164260; (Larval:Protruding-mouth, RNA in situ) PMID:18164260; 2 more
- xpo7: (Larval:Protruding-mouth, RT-PCR) PMID:23283723; (Adult, RT-PCR) PMID:23283723
- mcl1b: (Adult, RT-PCR) PMID:16888646
- mir153b: (Adult, RNA-seq) PMID:35020925
- grnb: (Adult, RT-PCR) PMID:16277664
- anxa6: (Pharyngula:High-pec, RNA in situ); (Hatching:Long-pec, RNA in situ)
- panx2: (Adult, RT-PCR) PMID:22922822
- mir7145: (Adult, RNA-seq) PMID:35020925
- wt1b: (Larval:Protruding-mouth, RNA in situ) PMID:17651719; (Adult, RT-PCR) PMID:16292775
- rnasel4: (Adult, RT-PCR) PMID:17347156
- mapk8a: (Larval:Protruding-mouth, RT-PCR) PMID:32421721; (Hatching:Long-pec, RT-PCR) PMID:32421721
- cyp3c4: (Adult, RT-PCR) PMID:25073111
- opn1lw1: (Adult, expression assay) PMID:26450929
- lepb: (Adult, RT-PCR) PMID:19293295
- slc25a6: (Larval:Protruding-mouth, RT-PCR) PMID:37495650
- sat1a.2: (Adult, RT-PCR) PMID:23326562
- tfpi2: (Adult, RT-PCR) PMID:23796905
- kl: (Adult, RT-PCR) PMID:21725870; (Adult, RNA-seq) PMID:31509740
- bbs1: (Larval:Day 4, RT-PCR) PMID:34923164
- zgc:92429: (Pharyngula:High-pec, RNA in situ); (Hatching:Long-pec, RNA in situ)
- opn8c: (Adult, expression assay) PMID:26450929
- hopx: (Hatching:Long-pec, RNA in situ) PMID:12297045
- bhlhe40: (Pharyngula:Prim-15, RNA in situ) PMID:16678499; (Hatching:Long-pec, RNA in situ) PMID:16678499; 2 more
- timp2a: (Adult, RT-PCR) PMID:24577447
- lepa: (Adult, RT-PCR) PMID:19293295
- opn7a (opsin 7, group member a): (Adult, expression assay) PMID:26450929
- slc71a1-2: (Larval:Day 4, RNA in situ) PMID:36124551; (Hatching:Long-pec, RNA in situ) PMID:36124551
- apln: (Adult, RT-PCR) PMID:30631305
- s1pr3b: (Adult, RT-PCR) PMID:23229546
- nppa: (Larval:Days 14-20, RT-PCR) PMID:33032360; (Juvenile:Days 30-44, RT-PCR) PMID:31129720; 36 more
- mgp: (Adult, RNA-seq) PMID:34523214
- actb1: (Adult, RT-PCR) PMID:17828398; (Adult, RT-PCR) PMID:16996591; 1 more
- st3gal1: (Adult, RT-PCR) PMID:30405127
- mir203a: (Adult, RNA-seq) PMID:35020925
- rbm24a: (Hatching:Long-pec, RNA in situ) PMID:22345307; (Larval:Protruding-mouth, RNA in situ) PMID:22345307; 1 more
- pygmb: (Adult, RT-PCR) PMID:20138234
- ddit4 (DNA damage inducible transcript 4): (Adult, RT-PCR) PMID:23300740
- cyp3a65 (cytochrome P450, family 3, subfamily A, polypeptide 65): (Adult, RT-PCR) PMID:15922010
- clic4: (Pharyngula:High-pec, RNA in situ); (Hatching:Long-pec, RNA in situ)
- kcna4: (Adult, RT-PCR) PMID:33032360
- opn1mw1: (Adult, expression assay) PMID:26450929
- akt2 (AKT serine/threonine kinase 2): (Adult, RT-PCR) PMID:28132765
- mir2191: (Adult, RNA-seq) PMID:35020925
- fosl2: (Hatching:Long-pec, RNA in situ) PMID:36077499
- anks3: (Hatching:Long-pec, RNA in situ) PMID:27417436; (Hatching:Pec-fin, RNA in situ) PMID:27417436; 1 more
- ar: (Adult, RT-PCR) PMID:18590525
- hbae1.1: (Adult, RT-PCR) PMID:32762296
- gja1b: (Adult, RT-PCR) PMID:18649188; (Adult, RT-PCR) PMID:15649473; 1 more
- glis2b: (Adult, RT-PCR) PMID:24069149
- nucb2a: (Adult, RT-PCR) PMID:25260251
- ntn1b: (Hatching:Long-pec, RNA in situ) PMID:25353184; (Larval:Protruding-mouth, RNA in situ) PMID:25353184
- mir16b: (Adult, RNA-seq) PMID:35020925
- chac1: (Larval:Protruding-mouth, RNA in situ) PMID:31189567
- rack1: (Adult, RT-PCR) PMID:34252160
- rbm20: (Adult, expression assay) PMID:25583992; (Larval:Day 4, expression assay) PMID:25583992
- socs9: (Adult, RT-PCR) PMID:39334830
- mlip: (Pharyngula:High-pec, RNA in situ); (Hatching:Long-pec, RNA in situ)
- cul4a: (Pharyngula:Prim-15, RNA in situ) PMID:25274780; (Pharyngula:Prim-5, RNA in situ) PMID:25274780; 5 more
- opn9 (opsin 9): (Adult, expression assay) PMID:26450929
- cst14b.2 (cystatin 14b, tandem duplicate 2): (Larval:Day 4, RNA in situ) PMID:31477754; (Larval:Day 5, RNA in situ) PMID:31477754
- rln1: (Adult, RT-PCR) PMID:22671140
- oxr1b: (Adult, RT-PCR) PMID:34111665
- mir101a: (Adult, RNA-seq) PMID:35020925
- tnfb: (Adult, RT-PCR) PMID:24269726
- adgre5a: (Adult, RT-PCR) PMID:25715737
- id1: (Adult, RT-PCR) PMID:26227973
- rpgrb: (Adult, RT-PCR) PMID:19955120; (Adult, RT-PCR) PMID:26431479
- erbb3b: (Larval:Protruding-mouth, RT-PCR) PMID:27846271
- mir146a: (Adult, RNA-seq) PMID:35020925
- entpd2b (ectonucleoside triphosphate diphosphohydrolase 2b): (Adult, RT-PCR) PMID:19922813
- rbfox1l: (Larval:Protruding-mouth, RNA in situ) PMID:19007914; (Hatching:Long-pec, RNA in situ) PMID:19007914; 1 more
- tacr3a: (Adult, RT-PCR) PMID:22580006
- smyd5: (Adult, RT-PCR) PMID:27377701
- dag1: (Larval:Day 5, immunohistochemistry) PMID:21296866
- thbs3a: (Larval:Protruding-mouth, RNA-seq) PMID:38113759
- atf5b (activating transcription factor 5b): (Adult, RT-PCR) PMID:35226401
- ly75: (Larval:Protruding-mouth, RT-PCR) PMID:23341106; (Larval:Protruding-mouth, RNA in situ) PMID:23341106
- ptger4a: (Adult, RT-PCR) PMID:23770421
- angptl1a: (Adult, RT-PCR) PMID:15939380
- pak1: (Hatching:Long-pec, RNA in situ) PMID:24823378
- tnnc1a: (Adult, expression assay) PMID:25583992; (Larval:Protruding-mouth, RNA in situ) PMID:19609041; 1 more
- rrm2b: (Adult, RT-PCR) PMID:21194559
- mir34a: (Adult, RNA-seq) PMID:35020925
- dnajc19: (Larval:Day 4, expression assay) PMID:25583992; (Adult, expression assay) PMID:25583992
- nlgn2a (neuroligin 2a): (Adult, RT-PCR) PMID:20034102
- gnrhr4: (Adult, RT-PCR) PMID:21669817
- mhc2dab: (Adult, RNA-seq) PMID:32372324; (Adult, RT-PCR) PMID:32372324
- crhbp (corticotropin releasing hormone binding protein): (Adult, RT-PCR) PMID:28539353
- igfbp6b: (Adult, RT-PCR) PMID:19279291
- gtpbp3: (Adult, RT-PCR) PMID:27184967
- slc39a1: (Adult, RT-PCR) PMID:15683366
- smad2: (Adult, RT-PCR) PMID:38057295
- ftr58: (Adult, RT-PCR) PMID:30989427
- hvcn1: (Adult, RT-PCR) PMID:28774948
- mical2a (microtubule associated monooxygenase, calponin and LIM domain containing 2a): (Larval:Protruding-mouth, RNA in situ) PMID:21035094
- cdk1: (Adult, RT-PCR) PMID:39243300
- cacna1da: (Adult, RT-PCR) PMID:33032360
- fbxo3: (Adult, RT-PCR) PMID:32859728
- spp1: (Adult, RNA-seq) PMID:31509740; (Hatching:Long-pec, RNA in situ) PMID:26892463; 1 more
- mir15c (microRNA 15c): (Adult, RNA-seq) PMID:35020925
- fli1: (Adult, RNA-seq) PMID:34523214
- gpr173: (Adult, RT-PCR) PMID:32208925
- tmem43: (Larval:Protruding-mouth, RNA in situ) PMID:36076925; (Adult, RT-PCR) PMID:36076925; 1 more
- prrx1b: (Adult, RT-PCR) PMID:17828398; (Larval:Protruding-mouth, RNA in situ) PMID:28974514
- neu3.3: (Adult, RT-PCR) PMID:30405127
- terf1: (Adult, RT-PCR) PMID:28437249
- mios: (Larval:Protruding-mouth, RNA in situ) PMID:33423678
- ghsra: (Adult, RT-PCR) PMID:24928276
- adora2aa: (Larval:Protruding-mouth, RNA in situ) PMID:23341106; (Larval:Protruding-mouth, RT-PCR) PMID:23341106
- parn: (Adult, RT-PCR) PMID:37340076
- carmil3: (Larval:Protruding-mouth, RNA in situ) PMID:26426389
- dre-mir-139: (Adult, RNA-seq) PMID:35020925
- plcg1: (Hatching:Long-pec, RNA in situ) PMID:15998812; (Adult, RT-PCR) PMID:15998812
- mcoln1b (mucolipin TRP cation channel 1b): (Adult, RT-PCR) PMID:23585356
- acads: (Adult, RT-PCR) PMID:41768586
- sox9a: (Adult, RT-PCR) PMID:15818483
- dnmt3aa: (Adult, RT-PCR) PMID:22450363
- aplnra: (Adult, RT-PCR) PMID:30631305
- bcam: (Hatching:Long-pec, RNA in situ); (Pharyngula:High-pec, RNA in situ)
- pdgfba: (Adult, RT-PCR) PMID:16869712
- ca8 (carbonic anhydrase 8 (inactive)): (Adult, RT-PCR) PMID:23087022
- cnot3b: (Adult, RT-PCR) PMID:31231471
- ptgs2a: (Hatching:Long-pec, RT-PCR) PMID:18272595; (Juvenile:Days 45-89, RT-PCR) PMID:39414074; 3 more
- adamts12: (Adult, RT-PCR) PMID:25879701
- mef2cb: (Adult, RT-PCR) PMID:26705761; (Hatching:Long-pec, RT-PCR) PMID:28211472
- cgasa: (Adult, RT-PCR) PMID:32285982
- myh14: (Hatching:Long-pec, RNA in situ) PMID:23665442
- col15a1b: (Larval:Protruding-mouth, RNA in situ) PMID:21044700
- clcn2a: (Adult, RT-PCR) PMID:25236920
- comtb: (Adult, RT-PCR) PMID:28844929
- gja8b: (Adult, RT-PCR) PMID:18649188
- hspb7: (Pharyngula:Prim-25, RNA in situ) PMID:18161059; (Pharyngula:High-pec, RNA in situ) PMID:18161059; 6 more
- caiap: (Adult, RT-PCR) PMID:29123523
- mir203b: (Adult, RNA-seq) PMID:35020925
- dre-mir-143-1: (Adult, RNA-seq) PMID:35020925
- aplnr2: (Adult, RT-PCR) PMID:30631305
- c1qa: (Adult, RT-PCR) PMID:20615881
- col6a3: (Adult, RT-PCR) PMID:31882701
- cirbpb: (Adult, RT-PCR) PMID:26227973
- washc3: (Adult, RT-PCR) PMID:41768586
- smyd1b: (Hatching:Long-pec, RT-PCR) PMID:29331378; (Hatching:Long-pec, RNA in situ) PMID:18231586; 1 more
- pyya: (Adult, RT-PCR) PMID:23508731
- eif3ha: (Adult, RT-PCR) PMID:20503360
- slc26a3.1: (Larval:Days 7-13, RNA in situ) PMID:19801433
- htr2b: (Hatching:Long-pec, RT-PCR) PMID:35904815
- wif1: (Hatching:Long-pec, RNA in situ) PMID:30044923
- egfra: (Adult, RT-PCR) PMID:35111746
- grna.1 (granulin a, tandem duplicate 1): (Adult, RT-PCR) PMID:16277664
- nup133: (Adult, RT-PCR) PMID:30427554
- svila: (Pharyngula:High-pec, RNA in situ); (Hatching:Long-pec, RNA in situ)
- mir30d: (Adult, RNA-seq) PMID:35020925
- kiss1: (Adult, RT-PCR) PMID:18045739
- alk: (Adult, RT-PCR) PMID:23667670
- kcnip1b: (Larval:Day 5, RNA in situ) PMID:26831368; (Larval:Protruding-mouth, RNA in situ) PMID:26831368; 1 more
- ercc2: (Adult, RT-PCR) PMID:22187342
- epor: (Larval:Day 4, RNA in situ) PMID:17579187; (Adult, RT-PCR) PMID:17579187; 1 more
- ada2b: (Adult, RT-PCR) PMID:17950365
- ahi1: (Adult, RT-PCR) PMID:16817020
- gcgra: (Adult, RT-PCR) PMID:26446275
- cc2d1a: (Hatching:Long-pec, RNA in situ) PMID:33196317
- dre-mir-27e: (Adult, RNA-seq) PMID:35020925
- nkx2-5: (Juvenile:Days 30-44, RT-PCR) PMID:31597731; (Hatching:Long-pec, RNA in situ); 14 more
- cped1: (Adult, RT-PCR) PMID:39776615
- irf7: (Adult, RT-PCR) PMID:20637800
- sptan1: (Adult, RNA-seq) PMID:34083748
- ppp3r1b: (Adult, RT-PCR) PMID:36553541
- tspo: (Adult, RT-PCR) PMID:19723704
- fabp1b.1: (Adult, RT-PCR) PMID:19953126
- bbc3: (Adult, RT-PCR) PMID:16888646; (Adult, RNA in situ) PMID:40603434
- btr22: (Adult, RT-PCR) PMID:25542153
- gys1: (Adult, RT-PCR) PMID:20138234; (Adult, RT-PCR) PMID:30252882
- mob4: (Hatching:Long-pec, RNA in situ) PMID:36915897
- lmx1ba: (Hatching:Long-pec, RNA in situ) PMID:23942840
- dchs1b: (Pharyngula:High-pec, RNA in situ); (Hatching:Long-pec, RNA in situ)
- pacsin2: (Adult, RT-PCR) PMID:35616009
- s1pr3a: (Adult, RT-PCR) PMID:23229546
- popdc2: (Adult, RT-PCR) PMID:22290329
- acsl3a: (Adult, RT-PCR) PMID:24330521
- calr3a: (Adult, RT-PCR) PMID:28801532
- ca15b: (Adult, RT-PCR) PMID:23174774
- elovl4a: (Adult, RT-PCR) PMID:20601113
- hk1 (hexokinase 1): (Hatching:Long-pec, RNA in situ); (Adult, RT-PCR) PMID:19087890; 1 more
- ccdc57: (Adult, RT-PCR) PMID:36669737
- zgc:113030: (Adult, RT-PCR) PMID:23283723; (Larval:Protruding-mouth, RT-PCR) PMID:23283723
- tnr: (Adult, RT-PCR) PMID:33383974
- npnta: (Pharyngula:High-pec, RNA in situ) PMID:21937601
- kcnd3: (Adult, RT-PCR) PMID:33032360
- neu4: (Adult, RT-PCR) PMID:30405127
- mlnl: (Adult, RT-PCR) PMID:23500008
- mir150 (microRNA 150): (Adult, RNA-seq) PMID:35020925
- ptger1c: (Adult, RT-PCR) PMID:22617193; (Adult, RT-PCR) PMID:23892039
- mir454a (microRNA 454a): (Adult, RNA-seq) PMID:35020925
- opn4xb: (Adult, expression assay) PMID:26450929
- ctsz: (Larval:Protruding-mouth, RNA in situ) PMID:42027136
- angpt2b (angiopoietin 2b): (Larval:Protruding-mouth, RNA-seq) PMID:38113759
- nr5a1b: (Adult, RT-PCR) PMID:15725073
- kcnk13a: (Adult, RT-PCR) PMID:30472253
- fktn: (Larval:Day 4, expression assay) PMID:25583992; (Adult, expression assay) PMID:25583992
- atp1a1a.1: (Hatching:Long-pec, RNA in situ) PMID:16628609; (Hatching:Long-pec, RNA in situ); 2 more
- cxcl14: (Adult, RT-PCR) PMID:18778789
- cel.2: (Adult, RT-PCR) PMID:33662568
- ncstn: (Adult, RT-PCR) PMID:25940938
- mical2b: (Hatching:Long-pec, RNA in situ); (Pharyngula:High-pec, RNA in situ); 1 more
- ehd3: (Adult, RT-PCR) PMID:35149593
- mpx: (Adult, RNA-seq) PMID:34523214
- fbxo7: (Adult, western) PMID:23133663
- hrh2a: (Adult, RT-PCR) PMID:17266939
- gmds: (Hatching:Long-pec, RNA in situ) PMID:34400136
- dre-mir-19b: (Larval:Protruding-mouth, RNA in situ) PMID:27805004; (Hatching:Long-pec, RNA in situ) PMID:27805004
- slc22a13a: (Adult, RT-PCR) PMID:27519738
- cerkl: (Adult, RT-PCR) PMID:23671706
- recql5: (Hatching:Long-pec, RNA in situ) PMID:17483412; (Hatching:Pec-fin, RNA in situ) PMID:17483412; 7 more
- mbnl1: (Adult, RT-PCR) PMID:18606240
- arhgef1: (Hatching:Long-pec, RNA in situ); (Pharyngula:High-pec, RNA in situ)
- clcn7: (Adult, RT-PCR) PMID:26327813
- kcna1b: (Adult, RT-PCR) PMID:23636770
- lpp (LIM domain containing preferred translocation partner in lipoma): (Hatching:Long-pec, RNA in situ) PMID:18582857
- mir133b: (Adult, RNA-seq) PMID:35020925
- zgc:100846: (Adult, RT-PCR) PMID:23720273
- sorbs2b: (Hatching:Long-pec, RT-PCR) PMID:32808564
- micu1: (Hatching:Long-pec, RNA in situ) PMID:25588501
- tafazzin (tafazzin, phospholipid-lysophospholipid transacylase): (Hatching:Long-pec, RNA in situ) PMID:16794186; (Larval:Day 4, expression assay) PMID:25583992; 3 more
- ppm1f (protein phosphatase, Mg2+/Mn2+ dependent, 1F): (Adult, western) PMID:19527677
- cdc16: (Larval:Protruding-mouth, RNA in situ) PMID:17141209
- col2a1a: (Adult, RT-PCR) PMID:33383974
- pkma: (Hatching:Long-pec, RNA in situ); (Pharyngula:High-pec, RNA in situ)

Structure: heart
Blood pumping organ composed of four components: sinus venosus, atrium, cardiac ventricle and bulbus arteriosus.
Identifier: ZFA:0000114
Parent terms: is a anatomical entity; is a cavitated compound organ; part of cardiovascular system; part of pericardial region
Child terms with annotated genes: cardiac ventricle (249); sinus venosus (13); bulbus arteriosus (54); atrium (176); atrioventricular canal (68); myocardium (82); endocardium (57); epicardium (17); cardiac conduction system (14); heart valve (15); sinoatrial ring (3)
